Phenotype: abnormal eye physiology
Species: Rattus norvegicus
Database: Rat Genome Database, Mammalian Phenotype annotations
Description: any functional anomaly and/or activity of the spheroid organ and optic nerve that serves to detect light
Identifier: MP:0005253
Parent terms: is a vision/eye phenotype
Child terms with annotated genes: abnormal vision (1); abnormal intraocular pressure (1); abnormal eye electrophysiology (2); abnormal retina apoptosis (3); abnormal electroretinogram waveform feature (3)

Genes whose perturbation gives this phenotype (1):
- Pax6 (paired box 6): PMID:7981749

Further genes annotated to more specific terms (8):
- Mir200c (microRNA 200c)
- Hras (HRas proto-oncogene, GTPase)
- Fmr1 (fragile X messenger ribonucleoprotein 1)
- Lamp2 (lysosome associated membrane protein 2)
- Pde6b (phosphodiesterase 6B)
- Cryba1 (crystallin, beta A1)
- Cacna1f (calcium voltage-gated channel subunit alpha1 F)
- Myo15a (myosin XVA)
